# MP_INCREASED_TAIL_PIGMENTATION

Organism: Mus musculus
Source: MSigDB 2026.2.Mm, Mammalian Phenotype Ontology

visually detectable excess of pigment present on the tail surface

Members (12):
- Gna11 (guanine nucleotide binding protein, alpha 11)
- Krt76 (keratin 76)
- Cbl (Cbl proto-oncogene)
- Trp53 (transformation related protein 53)
- Rpl27a (ribosomal protein L27A)
- Acd (adrenocortical dysplasia)
- Gnaq (guanine nucleotide binding protein, alpha q polypeptide)
- Krt2 (keratin 2)
- Rps20 (ribosomal protein S20)
- Rps19 (ribosomal protein S19)
- Rad50 (RAD50 double strand break repair protein)
- Nf1 (neurofibromin 1)

Exact source: MP:0011276
